Sweaty foot-like odor
Homo sapiens, Human Phenotype Ontology gene annotations

A characteristic smell said to resemble the odor of dirty socks.

Identifier: HP:6001063
Parent terms: is a Body odor

Genes with this phenotype in their diseases (1):
- IVD (isovaleryl-CoA dehydrogenase): isovaleric acidemia (OMIM:243500, 30/30)
